Cell type: Glial linage progenitor cell, Nerve
Species: Mus musculus
Database: CellMarker 2.0
Papers: Profiling sensory neuron microenvironment after peripheral and central axon injury reveals key pathways for neural repair. eLife 2021 (PMID 34586065)
Tissue: Nerve
Condition: normal

Marker genes (3):
- Dhh (desert hedgehog): experiment (PMID 34586065)
- Foxd3 (forkhead box D3): experiment (PMID 34586065)
- Sox2 (SRY (sex determining region Y)-box 2): experiment (PMID 34586065)
